Organism: Homo sapiens
Source: Harmonizome dataset COSMIC Cell Line Gene Mutation Profiles
Set type: cell line
Association: gene-cell line associations by mutation of gene in cell line
Measurement: gene mutation by data aggregation

Genes (570):
RTN3, NPC1L1, CYP2A7, COL12A1, ARID4A, MYBL2, RYR3, DOCK5, KLHL40, PRX, OR2F2, MYBPHL, CPSF7, WARS2, OR6N1, ZNF100, CBLL2, ANO4, KLHL9, NTM, PDCL3, LMTK2, LRP1B, KIF1A, FGF10,
PPAN, ZNF423, MUC17, LRP2, DYNC1H1, CHMP1A, UBE2W, CCDC180, DNAH8, HDAC9, IARS1, ZNF627, ASB17, OR6T1, MMUT, ZFYVE9, GRIA2, ANKRD17, NASP, ST18, ZNF441, SEMG2, ADCY2, TTN, TENM1,
OR1J1, ADCY1, GSE1, CDH9, IFT80, PLEKHN1, PCTP, UBXN11, PLXNB2, TTC7A, FCGBP, SAR1B, KIF14, ADAMTS2, HMCN1, VANGL1, NCKAP1L, RPAP2, TPO, H2AC25, MME, OBSCN, WDR49, NMRK1, HRCT1,
PCDH10, NUP58, DTNA, MLXIPL, HSPG2, CTSL, CDK6, MMP2, PABPC1, TNN, IRF5, BCL9L, HECTD3, ANKRD62, ABCD2, GOLGA8IP, COL27A1, MAP2K3, PCMTD1, DNAH11, PDHA2, PPP6R1, NPM3, DGCR2, LRP1,
ELAVL2, ARMC2, BRCA2, MYO18B, RGPD3, PLCG2, CTU2, DPY19L3, NEMF, DLGAP3, DHX8, SFRP4, FAM135B, DCST2, WWC2, IFNA8, OR10A5, OR14A2, OTOA, CDK11B, XIRP2, OR4M2, AKR1B15, FZD8, SNX13,
TLE2, FAT3, KIF1C, CTLA4, KIR3DL2, PLXNC1, CD2AP, KCNJ9, CSMD3, BRD10, ROBO1, PDIA2, TNXB, ZNF729, FGF19, PCNX2, FETUB, TSGA10, PRAMEF12, PDP2, PTPRD, MUC12, ADAMTS15, VEGFC, OSGEPL1,
USP34, SSX9P, ZNF236, SCFD1, PTPRJ, RB1, DENND2C, LYST, RTL3, DCAF4, PEAK1, DNAH10, PSEN2, AHDC1, CAMK2A, PLPP3, LINGO1, DOCK2, GALNT17, ASXL3, GATC, DISP3, ZNF18, MEAK7, ZFHX2,
ZSCAN20, CBR4, CD55, CHRNA2, EEPD1, TNFRSF8, KIF2B, FGF23, COL4A4, CHRNA9, PITPNM2, ENTPD4, PLCZ1, SLC4A10, CTDP1, NID2, ATG9A, CARD9, MED23, CLEC6A, ERVW-1, PTGER3, ZBTB6, BLOC1S1, COL11A1,
C2CD2L, FREM1, NCEH1, COL9A1, POTEE, KMT2D, KRI1, BCL9, WDR87, MAP3K9, ANKS3, DGKH, MMP9, ATR, FMO4, SLC35C1, OR8K5, ZFHX4, PLBD1, ZNF646, KBTBD8, ADGRB3, TRIP11, IPO7, PSG6,
PTPRB, CRISPLD1, POGK, ZNF524, FAM3B, SYNE1, IMPA1, CEL, PLXNA2, LRBA, AZIN1, ZFP14, MPO, ZNF292, PIGG, DLEC1, LMAN2L, UTP11, NCOR2, PLCB3, ZSCAN5DP, AFDN, CLVS2, TLE1, PLOD1,
CNGB3, DNAH14, TERB1, ZNF318, CDH8, ARFGEF2, FIBP, MYBPC2, TBC1D2, IRF8, TAF2, EPPK1, ABCB1, SOX2, C1GALT1, R3HDM1, SLC8A3, ZNF724, MAGEB2, IGSF3, LHX8, MED17, OR10J5, ALG8, MCMBP,
OR5D14, LRRC18, UTP20, BCL6B, CACHD1, TRRAP, DPRX, GCNA, GOLGA2, VPS13A, DSTYK, PCDH11X, SUZ12, FSCB, TTC13, NAV3, PLSCR2, AMFR, PHC3, ANKRD36C, RFX3, FCRL5, ITGAD, ARHGAP15, PRSS2,
VPS33A, IL17A, PCDHB2, PIK3CA, BTBD8, CYP27C1, SLC4A4, PKD1, ZNF208, LIN7A, ZNF335, NRXN3, CDH18, FAM171B, OR11A1, SLC22A2, TMEM176B, ATMIN, RNF19A, FLNB, RBBP6, RIMS2, RECQL5, MDC1, TP53,
TCHH, ZNF214, TUBGCP3, F13A1, FMN2, POLK, OR4K1, GRIK5, IRAG1, GJA1, HEATR4, LDOC1, STXBP6, SPTA1, RSU1, CCDC63, MORC1, SARDH, EOGT, ZFYVE26, MCM4, DENND5A, PROC, TFCP2L1, PRAG1,
LTBP2, BCHE, GALNT14, PCDH15, SEC31B, SHANK2-AS3, MYCT1, P3H3, PSMA5, PTPN22, OR8D4, SLC32A1, SAMD9L, TBX22, TRPM3, OR10Q1, FYCO1, HERC5, ANO3, SIN3A, AK9, NSD1, RXFP2, TUBA3E, ITGAL,
CRYZ, RHOC, IL17RC, TNFRSF25, PRB2, TMEM53, TEK, TAF1C, SEMG1, KCNG4, KMT2C, P2RY10, DNAJC16, PRSS1, GPRC6A, NPY2R, CD37, CARD6, TMEM9, GGA2, DLST, TCHHL1, RAPGEF4, ATP11C, ATP2C1,
ZNF525, NBPF3, TMEM132D, SRPK1, CEP170B, SLC5A11, OR2M5, OR51J1, MYL5, RAB8A, DSG4, ASNS, ERI2, ZNF768, FAM131B, RBM12, HPD, CNTRL, KCNH7, ZNF536, TRIM64C, MAT1A, APOA1, RBFOX1, FAT4,
DCAF4L2, PRTG, PCDH18, NLRX1, RCSD1, GDF2, KCNK10, PRPH2, PTPRU, TIE1, RASGRP2, AHSG, MTIF2, PAPPA2, PRH1, LAP3, CEP350, DMD, SLC17A6, AMY2B, POU5F2, OR52A1, PRR12, CDH6, DGKI,
LRRK2, TNFRSF19, MOXD1, EPHA3, SAGE1, PAMR1, OR5B2, NPHP3, TMPRSS11A, PTPN13, NIPBL, BRINP2, SERPINA4, ROBO4, ADAM22, APCS, BBS10, DNAJC11, NPAS4, PLPPR4, KRT6A, PCDHB7, ABCA4, VPS16, GRM8,
RNF186, RBMXL3, EIF4G3, KDR, SLC39A12, OC90, JARID2, CARMIL2, PKN1, DSG1, CUEDC2, ZNF222, RBM34, HECW2, ADD1, EIF4A2, POU2F1, ADGRV1, VPS52, IQSEC3, ELOVL5, VAV1, ACHE, RYR2, LARP4,
OR2A2, ANKRD36, USH2A, FUT8, MSH3, EGFLAM, ZNF644, TPTE, CCNL1, OGDHL, BLTP1, SULF1, NBPF10, EFNA3, MAPK8IP1, ACSBG2, SUN2, CRABP2, CDK5RAP1, DCAF8L1, ICE1, ATN1, CPNE8, CTNNA1, OTOGL,
OR4K14, OR1L6, EEF2, PRRC2C, OR10J1, PLCH2, RP1, ABCA13, DNAH17, ADCY5, SLC9A3, HDAC7, ATP8B2, SPHKAP, ZNF641, BRAP, BSPH1, UBE2NL, PABPN1, ACAN, CYP19A1, GAN, DHCR7, HOXD3, ZNF197,
MRTFB, CACNA1I, BEX5, CFTR, NUP188, VSTM2A, TMPO, OR5B3, DSCAM, WDR44, NFE2L2, SNX9, ABL1, UNC80, PTPRH, PTX3, SSH2, ALK, KRT75, MTHFD2L

Set: COR-L88
disease: carcinoma, lung small cell (Cell Line Ontology, CLO_0002594)
